Organism: Rattus norvegicus
Source: miEAA, GO Annotations indirect mature

microRNAs (4):
rno-let-7d-5p rno-miR-126a-3p rno-miR-126a-5p rno-miR-145-5p

microRNA set: oxygen binding (GO:0019825)
